GO term: M band
Species: Sus scrofa
Database: Gene Ontology annotations
Description: The midline of aligned thick filaments in a sarcomere; location of specific proteins that link thick filaments. Depending on muscle type the M band consists of different numbers of M lines.
Identifier: GO:0031430
Synonyms: M disc; mesophragma
Parent terms: is a cellular anatomical structure; part of A band
Aspect: cellular component
Evidence codes: IBA biological aspect of ancestor; IEA electronic annotation

Genes annotated directly (1):
- LMOD2 (leiomodin 2): colocalizes with, IBA; IEA | located in, IEA

Genes annotated directly: located in, IEA (7):
CMYA5, LRRC39, NBR1, OBSCN, PPP2R5A, SPTBN1, TRIM63

Genes annotated directly: is active in, IBA | located in, IEA (6):
FRMD4B KLHL41 MYOM1 MYOM2 MYOM3 SMPX

Genes annotated directly: is active in, IBA (4):
- MYBPC1 (myosin binding protein C1)
- MYBPC2 (myosin binding protein C2)
- MYBPC3 (myosin binding protein C3)
- MYBPH (myosin binding protein H)
